Organism: Homo sapiens
Source: Gene Ontology annotations
Aspect: biological process
Evidence codes: ISS sequence or structural similarity

Genes annotated directly (2):
- SEPTIN7 (septin 7): involved in, ISS
- WDPCP (WD repeat containing planar cell polarity effector): involved in, ISS

GO term: regulation of embryonic cell shape
Any process that modulates the surface configuration of an embryonic cell.
Identifier: GO:0016476
Parent terms: is a regulation of cell shape; is a regulation of embryonic development
